# Inclusion Body Myopathy with Early-Onset Paget Disease with or without Frontotemporal Dementia 1

Organism: Homo sapiens
Source: DisGeNET, all sources
Class: Disease or Syndrome

Score 0.3 or more (1):
VCP

Score below 0.1, mostly text-mined (7):
ATAD1, EIF4G2, MST1, MST1R, PSMD2, CFDP1, GEMIN4

UMLS: C4551951
